microRNA set: mir-21
Organism: Rattus norvegicus
Source: miEAA, miRBase Family precursor

microRNAs (1):
- rno-mir-21
